Pathway: Familial Lipoprotein Lipase Deficiency
Species: Homo sapiens
Database: PathWhiz, Enrichment Map gene sets
Identifier: PW000506

Genes (11):
- AGPAT1 (1-acylglycerol-3-phosphate O-acyltransferase 1)
- AKR1B1 (aldo-keto reductase family 1 member B)
- ALDH3A1 (aldehyde dehydrogenase 3 family member A1)
- GLYCTK (glycerate kinase)
- GPAM (glycerol-3-phosphate acyltransferase, mitochondrial)
- GPD1 (glycerol-3-phosphate dehydrogenase 1)
- GPD2 (glycerol-3-phosphate dehydrogenase 2)
- LIPC (lipase C, hepatic type)
- LPL (lipoprotein lipase)
- PLPP1 (phospholipid phosphatase 1)
- PLPP2 (phospholipid phosphatase 2)
